Organism: Drosophila melanogaster
Source: GTRD 18.06 (part 1 of 2)
Method: at least one ChIP-seq meta-cluster of the factor in the promoter, -1000 to +100 bp from the transcription start site

Bound genes (5029):
Tim17b1, CG12783, CG33217, Cdep, Usp7, crb, sncRNA:204, CG8927, CG31974, PGS1, CG10077, TRAM, mthl14, CG2790, wmd, CG11247, upSET, Sms, Men-b, CG3223, lncRNA:CR44727, CG15743, Lcp9, Haspin, del,
CG14710, Pvr, TTLL4B, botv, B4, CG5339, gek, tRNA:Tyr-GTA-1-5, CG30289, CG31041, Mcm6, dnr1, LSm7, Gmppb, Rrp5, CG10809, Bug22, Spn, CAH7, vex, PMCA, mIF2, ey, lncRNA:CR42646, Usp12-46,
Bap60, InR, Iswi, Apt1, Atat, ND-B18, CG6040, Cnx99A, Tsp96F, CG10561, UQCR-14, sbr, CG14965, SelR, glec, Fancd2, CG8520, pch2, galla-1, lncRNA:CR44895, Zwilch, ap, CG5674, CG6324, CG32263,
CG14764, snRNA:U4:38AB, Cka, CG40045, z, Best1, Prim2, Bin1, N, Irp-1B, CG15141, Set2, tRNA:Gly-TCC-1-4, Chchd2, Cfp1, CG9380, CalpC, CG31886, crol, Dlip2, CG2921, sncRNA:649, CG32708, Pli, Nrt,
Wdr59, CG2991, tRNA:Trp-CCA-2-4, Kul, Ptpa, ksr, Rtnl1, CG8321, Nhe2, sl, CG14074, AstA-R1, Agps, Lerp, CG6788, CG9626, CG8405, Droj2, CG42837, CG34126, Taf9, UQCR-C2, Eip63E, Bub1, vsg,
RpL23A, Tomosyn, GlcAT-I, CG8176, Ttd14, bsf, Srp54k, rpk, snoRNA:Me28S-C2645b, CG12025, ImpL2, CG45085, Vsx2, Ibf2, HDAC3, ewg, Asx, trc, CG6470, Pglym78, bchs, Ip259, RanBP3, ArgRS-m, MrgBP,
Nmt, ttm50, Cdk7, Ten-m, HemK2, CG7544, numb, Elp4, RhoBTB, Sap130, Tango10, Uhg4, Spf45, kel, pll, dre4, CG7879, gus, rho, CG5888, CSN5, Rs1, Cpr, Meltrin, Nadk2,
CG10098, geko, CG31388, mei-W68, PIG-T, bbg, CG11050, Mettl4, Kdm4B, Vha16-5, Zmynd8, Tmem18, a, dUTPase, CG42340, onecut, CG15387, Srp19, Ars2, CG8839, bdwf, FBgn0010812, CG14683, lncRNA:CR43314, Tmem131,
lncRNA:CR45364, Ndf, wdb, CG4294, CG11597, pcx, tRNA:Ser-CGA-1-1, PIG-Wb, HDAC6, CG10347, CG34396, Crk, hebe, CG17019, Diap2, Patj, lncRNA:CR45321, CG15696, Arp2, lbk, mRpL12, Pal1, PIG-V, Snx27, bai,
fz3, tRNA:Ala-AGC-2-11, mus301, wls, CG4036, CG2182, und, spag, Ant2, Flad1, Rai1, Rab5, snoRNA:Or-aca5, uno, CG4820, Incenp, QIL1, goe, Edem1, CG6443, lncRNA:CR42651, Creld, CG14966, smo, tRNA:Trp-CCA-1-1,
MED22, hpo, Nemp, CG3448, CG15912, Reps, CG30338, CG10366, CG17207, blot, Yip1d1, tRNA:Val-TAC-1-2, vas, tRNA:Leu-AAG-1-1, CG10336, Glos, CRIF, Pp2C1, CG12093, alph, Grp170, FBgn0014002, Mdh2, CG45218, dsd,
Fic, Psf1, BNIP3, pnt, Appl, JMJD6, Rnb, CG7139, Eh, Arms, CG3281, Rab26, CG6695, Pak3, Fit2, CG43954, nes, Coq4, EDTP, Aladin, siz, Sry-alpha, Cep164, CG7457, snoRNA:Me28S-U3344a,
Hsc70-4, PAN3, CG9346, CG3793, PolA1, tant, Gr97a, corolla, tRNA:Lys-CTT-1-6, RpL7A, CG11523, Actbeta, CHOp24, IntS12, Cdc6, Nedd4, lawc, smal, RpS28b, lin-28, RASSF8, tRNA:Gln-CTG-2-4, CG2875, CG32202, Bx42,
CG12236, Sgf11, Spt5, PIG-B, eIF3k, Nost, Grx5, CG33303, CD98hc, RPA1, Klp98A, CG1607, snoRNA:Psi28S-1175a, Gnf1, lva, tRNA:Ile-AAT-1-8, stg, tRNA:Phe-GAA-1-6, asp, lncRNA:CR44034, CG7564, Smox, tRNA:Pro-AGG-1-3, Epg5, neur,
CG5592, CG17883, Rpt6, lncRNA:yar, lncRNA:CR43837, CYLD, CG32638, Odj, ssp, CG42496, CG13806, dod, bs, CG42306, zetaCOP, Larp4B, ND-SGDH, CG3420, Chchd3, wrm2, tRNA:Gly-GCC-1-10, tth, CG12547, lncRNA:CR45939, TP53INP,
FBgn0039959, tkv, ABCB7, RabGGTb, Rme-8, ZIPIC, pds5, Tsr1, sli, CG11583, Mul1, gkt, dachs, Sry-delta, CG11839, Rap2l, Paris, Sgs3, Pop2, scrib, CG45087, Panx, CG14968, tRNA:iMet-CAT-1-1, tRNA:Ser-CGA-1-3,
CG3253, Tmtc3, Zip102B, gcl, Ras64B, eIF4G1, lncRNA:CR45919, CG13284, CG7963, Ire1, CCT2, AQP, Wdfy2, mbc, tea, Poc1, Bdbt, Gpat4, slim, Gp93, Asciz, RpL17, Dll, CG33494, p23,
Arf4, eEF1alpha1, bigmax, CG12118, snoRNA:Psi28S-3342, CG18048, RpL10, Sec63, CG5555, Rfx, Ephrin, CG9302, EndoGI, CR43158, snoRNA:Psi28S-2648, CG32075, tRNA:His-GTG-1-3, CG42232, CR45315, tRNA:Asn-GTT-1-8, tRNA:Val-CAC-1-1, eIF1, Rab2, CG12986, Nsf2,
polybromo, CG7376, CG4502, Rap1, stau, CG7800, Vm32E, CG8611, Claspin, Vps11, RpL15, wg, CG31229, Tep3, Pvf3, Patronin, CG13287, mia, Vha55, CG14937, Snoo, RNaseZ, Lint-O, Usp1, Tcs3,
Arglu1, rdgA, tRNA:Arg-TCG-2-4, CG9154, peng, mRpL22, lobo, ERR, tra2, CG10332, tRNA:Thr-TGT-2-1, Lnpk, asRNA:CR43833, RpL24-like, LeuRS-m, FBgn0044510, tal-AA, Atpalpha, Socs16D, RtGEF, Smg5, SCaMC, CG17065, Map205, CG32344,
CG44001, tRNA:Asn-GTT-1-1, CG9084, mir-8, CG12016, CG10413, wcy, Sap30, Trpm, RhoGAPp190, Vha26, CG7987, mir-4978, row, scyl, CG5746, tRNA:Ala-TGC-1-1, MESK2, Cks85A, RpL4, RpLP0-like, RyR, Dolk, Bulli, mip120,
snoRNA:Me28S-C2645a, Plp, CG8034, lace, ec, jbug, Atf6, lncRNA:CR44068, CG5131, Kif3C, CG12321, Vha68-1, Dap160, l(3)neo38, RpS25, CG12213, CG9662, dpy, mTTF, rho-7, CG15160, cyr, CG6073, Rbcn-3A, AspRS-m,
tRNA:Leu-TAA-2-1, BuGZ, Akap200, tRNA:Pro-AGG-1-1, CG4282, retm, Cypl, CG7218, drpr, Vps29, Dtg, Akt, CG13667, CG8578, NijB, CG3609, CG13901, pxb, Psa, alphaSnap, CG15279, tRNA:Ile-AAT-1-9, Pldn, Irk3, FBgn0267727,
drk, ATPsynF, CG3662, Pus1, Srp68, snoRNA:U49:66Db, DnaJ-1, ATPsyndelta, psq, CG6429, Pms2, tRNA:Phe-GAA-1-5, CG5116, CG8915, snoRNA:Me28S-U2134b, tRNA:Arg-ACG-1-6, GstE13, CG5068, mtgo, CG8531, Sf3b6, CG11357, CG6928, IFT43, dnc,
CG32679, snoRNA:Or-aca2, Oatp74D, Pask, Tmem63, r-l, tRNA:Ile-AAT-1-5, Surf4, Rrp42, Yeti, Not1, stx, Phs, Hel25E, CG15465, Sym, Dok, Ccm3, Smyd4-3, CG18343, CG4702, CG3163, Ip6k, CG15715, tRNA:Ser-AGA-2-4,
CG9992, path, sofe, CG3156, Tsp42Ed, pre-mod(mdg4)-AA, sti, Use1, Uch-L5, Non1, CG3732, tRNA:Arg-ACG-1-1, fln, Rip11, RpS10b, Nhe3, CG3225, Eaf6, Mccc2, Frl, SsRbeta, HP1D3csd, tRNA:Glu-TTC-1-5, lncRNA:CR44531, l(3)73Ah,
MFS15, Nuf2, spt4, sei, FBgn0037645, l(3)07882, rpr, snoRNA:Psi18S-920, Taf1, Nacalpha, mthl9, RpS14a, CG1486, Rab40, tRNA:Tyr-GTA-2-1, CG30467, snoRNA:Me18S-G1620, lncRNA:CR44294, CG31678, sina, CG14767, Nse4, loaf, c12.2, yrt,
CG12075, cpo, noi, Dr, RpL10Ab, CG10959, tRNA:Lys-CTT-1-5, asRNA:CR44019, Sps1, 7SLRNA:CR42652, Sil1, CG10209, Upf3, tRNA:Ile-AAT-1-1, Ppcs, CaBP1, Ada, CG42748, mio, CG1344, Nop10, CR44003, Rrp46, Nrg, Osi8,
LysRS, RpS3A, MRP, Galphai, CG32264, sdk, Npc1a, ps, Coq9, Hmu, CG14207, CG9300, Bem46, CG9919, CtsB, sfl, CG31743, Atac3, mkg-p, Pgant6, Ran, tRNA:Ala-AGC-2-10, raw, RpL36, CaMKII,
Ubqn, Dh44, Clic, CG17068, CG9008, CG4119, CG6421, TBC1D23, Taf11, Cad74A, CG3500, Magi, RhoGAP15B, Pep, CG42268, Sirup, CysRS, mip130, Aef1, CG43799, Ykt6, CG14442, skd, fsd, Delta,
Rabex-5, Dus1, RpL23, CG42371, tRNA:Pro-AGG-1-7, CG3815, CG9784, Bacc, ro, Pbp49, CG4332, lncRNA:CR44712, Set1, CG42360, CG31381, Ercc1, CG33453, put, Glut4EF, Rtf1, mge, trx, ari-2, CG3021, CG14817,
CG3226, Abcd1, CG33177, Pcl, CG6465, Sec20, Sec13, CG1116, mRpL11, ND-B8, CG10254, Jon65Ai, mir-318, ca, CG15533, mub, Hpr1, eIF2Bepsilon, CG9213, Rab35, Sxl, Pits, CG11608, CG8195, CG5902,
CG11964, CG14464, CG8468, mEFTs, CG10462, SPoCk, CG10435, Rcd-1, Dab, CG30428, CG14182, Pp1alpha-96A, Xpd, Abl, CG32112, CG9921, CG4975, JIL-1, tzn, CG15011, mts, TfIIEalpha, CG6712, Evi5, inc,
par-6, Ube3a, Zasp52, COX7C, Npc2b, alpha-Cat, scu, Pex1, CG31100, lncRNA:CR45181, unk, IntS3, Prp5, wap, lncRNA:CR44441, RpS15Aa, CG14220, lncRNA:CR45660, PPP4R2r, snRNA:U6:96Aa, tRNA:Thr-TGT-2-3, CG1663, CG32243, Tgs1, glo,
Aos1, Nup75, Rcd4, Fkbp59, Oga, Cdc27, HERC2, lds, Phb2, Rab27, Gyc76C, CR43727, ebi, CG10512, pic, ZnT77C, CG8097, Kots, trsn, Set, CG6602, PIG-C, Ubi-p5E, CG8814, mrj,
CCT5, spas, CG4364, CG33493, CG45100, schlank, BCAS2, BubR1, PolE4, MKP-4, nrv2, tRNA:Ala-TGC-2-1, CG5913, Sos, abd-A, Naa30A, CG11398, Arp10, p115, tRNA:iMet-CAT-1-5, OstDelta, CIAPIN1, Vsp37A, tRNA:Met-CAT-1-2, Sec24AB,
FDY, tRNA:Val-AAC-1-2, Pef, Trp1, Vamp7, tws, Cdc37, nwk, CG3107, Ttc19, Rga, CG42404, l(2)k01209, Slu7, trbd, tRNA:Gln-TTG-1-3, mEFG1, CG3548, AP-2alpha, CG2611, CG9945, Tom7, Act42A, milt, Su(dx),
GramD1B, tRNA:Arg-TCG-2-2, Debcl, eIF3j, CG5946, Sc2, Mpc1, mRpL48, CG8132, klar, CG17658, CG1371, RpL28, sced, CG11367, CG8031, wac, Pp2A-29B, CSN3, Dys, snoRNA:Or-CD11b, vtd, CG12746, tRNA:Lys-CTT-1-4, Alg1,
CG8490, CG3277, Nelf-A, lncRNA:CR43285, Alg3, Bet3, Hph, CG32313, CG11030, CG16935, CG33725, tRNA:Leu-CAA-2-2, eIF2Bdelta, MED23, Patsas, CG5214, lncRNA:CR45793, RluA-2, CG34033, U2af50, Cp190, Atg1, FBgn0001981, Tctp, ATPCL,
Rpt5, Asator, CG14130, Ero1L, asRNA:CR46005, Prip, CG9948, eIF3e, Nf-YB, Fitm, DCP2, CG1622, CG6621, Wnt5, Atet, CG9107, RalGPS, Nmda1, FRG1, CG7646, mms4, Glyp, CG3038, Scgalpha, ova,
CtBP, CG15435, alt, geminin, MED1, Nep1, Ak2, CG34150, ocm, Itpr, Ns1, CG13784, tRNA:Glu-CTC-3-7, Plod, lncRNA:roX2, GlcT, COX5A, snoRNA:Me28S-U1848, CG10321, OXA1L, prod, px, Cul3, Bka, Edc3,
grh, gpp, cype, Rbp9, CG1103, out, Herc4, Pgant7, CG12237, simj, Lpt, Prosalpha7, fs(1)Yb, lncRNA:CR45201, RNaseX25, MESR3, Pect, Upf1, dah, HSPC300, drl, His3.3A, Tmep, Dronc, CG3308,
Tom20, Arl4, ytr, AIMP3, kuk, tRNA:Ile-AAT-1-4, bsd, Mcr, Fsn, chn, CG42238, CG1824, CG32428, FBgn0086082, TM9SF4, RYBP, snoRNA:Me28S-A774a, Atg14, CG5708, lncRNA:CR44994, RpL7-like, Rae1, CG6729, CG8950, eIF4H1,
AGO3, CG7546, mir-2496, lncRNA:CR45168, mGluR, asRNA:CR44841, CG15213, Lamp1, Hsp110, LysB, ArgRS, Rbcn-3B, Tk, tsr, Rbfox1, BORCS6, MFS17, tRNA:Asp-GTC-1-7, CG6650, ND-13B, mRpL10, fs(1)N, tRNA:Gly-GCC-1-2, CG42361, Sema1a,
dup, CG16952, MED21, CG6325, Gbs-70E, CG11777, tRNA:Thr-TGT-2-2, tRNA:Glu-CTC-3-4, fal, CG12391, Mocs2B, bbc, Prx5, mira, CG18809, Graf, Eaf, mle, sds22, tRNA:CR32123:Psi, Lasp, CG4041, CG14135, CG4511, tRNA:Trp-CCA-2-3,
kri, ebd1, mTor, Mondo, CG12010, ph-p, CG1998, FBgn0259704, wts, CG34001, lncRNA:CR44862, CG6454, Roe1, msl-2, nclb, Dph2, ZnT63C, Pka-R2, ND-20, Amun, mei-217, Mov10, Src64B, sns, CG12728,
CG7379, CG15482, bsk, Tes, CG2162, Pfdn1, ena, CG5500, lncRNA:CR44127, CG30496, TrpRS, Klc, Sam-S, p53, bab2, lncRNA:CR34335, lncRNA:CR43130, Ziz, tRNA:Ser-AGA-3-2, Dg, kis, l(2)gd1, RIOK2, PolE1, Sf3a1,
Dbp73D, lncRNA:CR44392, mew, snz, S, Pi4KIIalpha, ATPsynbeta, Khc-73, dmpd, NAT1, Sry-beta, tRNA:Glu-TTC-1-2, osi, snoRNA:Me28S-U2134a, lncRNA:CR44503, stan, CG12104, Maf1, CG15445, CG33155, ZAP3, CG10417, CG14995, Gli, SMC1,
MED25, CG6638, CG15390, CG14879, CG9406, CG10011, RpS15, tRNA:Gln-CTG-2-1, CG31637, sp3, Arf1, CG42342, inv, hep, snoRNA:Psi28S-2444, chic, Nnf1a, Ddx56, DIP1, wkd, Con, CG2865, WASp, CG15877, egh,
CG17233, tos, Syx6, ATPsynB, Cdc14, sqh, CG31717, Set8, CG2691, CG3309, sordd1, CG1648, RhoGAP19D, Chrac-16, tRNA:Lys-CTT-1-3, levy, Sbds, CG14610, CG42553, BthD, CG9304, CG16753, tRNA:Met-CAT-2-1, CG3638, CG9393,
mldr, eIF2A, ssh, fy, CG9578, CG31957, AttD, Hers, Nurf-38, CG14323, lncRNA:CR43650, aos, tRNA:Pro-AGG-1-6, tRNA:Ile-AAT-1-3, lncRNA:CR45668, Caper, mir-iab-8, tRNA:Thr-AGT-1-7, FBgn0262511, Buffy, gbb, ush, wun2, CG33170, so,
fne, asRNA:CR45139, yem, alpha-Man-IIb, dia, Tim10, Ubr3, Dhc64C, Tango9, Usf, lncRNA:CR43765, sn, asRNA:CR44982, Kdm3, CG7878, Lrrk, atms, Nufip, Cul1, FBgn0030294, BBS1, Lam, sra, CG10147, Spase22-23,
tRNA:Pro-TGG-1-5, ash1, snoRNA:Me28S-A982a, CG18549, nudE, Vml, tRNA:SeC-TCA-1-1, msps, CG30392, CG11791, Vps39, MICU3, tyn, boca, CG4853, Nct, Tbce, PolZ2, rump, conu, Rpn2, Hmt4-20, bves, g, CG11257,
Pif1A, tRNA:Ser-TGA-1-1, side-VII, Prx6c, eRF3, asRNA:CR42254, bin3, CoRest, SNRPG, AlkB, sol, cora, eIF1A, Pp2B-14D, Df31, CG11151, Dhx15, CG12219, dx, pre-mod(mdg4)-K, CheB42c, tRNA:Arg-TCG-2-3, CG12091, cerv, Nedd8,
tRNA:Asp-GTC-1-8, Sema1b, CG1637, Hsp68, hyx, CG34140, anchor, Rab18, side-V, CG8187, tyf, Egfrap, Fas2, Unc-115a, Sin1, CG18605, PPP1R15, tmod, exu, GstZ1, Prosbeta2, ced-6, CG31278, tgo, Ublcp1,
Spc25, tRNA:Arg-ACG-1-10, eIF2alpha, CG5880, HGTX, Glg1, CG8642, Remo, lncRNA:CR44593, CG5676, cmet, CG10333, Try29F, Actn, cnc, Ptpmeg, mir-308, CG13560, CG11679, pre-mod(mdg4)-G, CG42516, mus304, e(r), Jra, Rbm13,
Mst85C, DCP1, robo1, CG12818, Chd1, slp1, CG34348, Bsg, lncRNA:CR44933, Spc105R, Dp1, CG1316, CG31510, sick, snRNA:7SKa, pre-mod(mdg4)-N, CG14036, CG14326, Cyt-c-p, tRNA:Gly-TCC-1-2, RpS9, ClpX, lncRNA:CR45433, CG6299, eIF3d1,
Eogt, tRNA:Ser-GCT-2-2, CG43658, dor, FBgn0265189, CG42637, lost, kermit, CG10874, Diedel, ex, CG10395, Peritrophin-A, Fuca, PrBP, Saf6, sgl, Spn28Db, Osbp, RpL34a, tRNA:Met-CAT-1-5, CG8944, Rim2, trh, CG5819,
CG2186, porin, kin17, P58IPK, tRNA:Thr-AGT-2-1, CG6424, mdlc, tral, CG18661, ncd, snoRNA:Me28S-A2113, mir-4912, CG7881, mfrn, CG33770, smg, CG33111, pug, tRNA:Gln-CTG-2-2, tRNA:Gln-TTG-1-2, cv-c, CG12935, RFeSP, wds, ATPsynD,
PolI, cher, CG2698, lncRNA:CR46250, Dhpr, asRNA:CR45135, pygo, tRNA:Gly-GCC-1-11, CG6329, CG4452, snoRNA:hts-a, wrd, mats, Tapdelta, CG44532, CG8677, vig2, CG6420, pie, eIF4G2, angel, bark, Vinc, lncRNA:CR45911, Spt3,
pps, tRNA:Met-CAT-1-1, ClC-c, CG17162, Unr, Sec8, asRNA:CR45143, unc-104, mthl10, CG5885, Mlc-c, CG3744, CG6497, ths, lili, mh, FBXO11, wde, TTLL5, FBgn0265190, CG6685, MTF-1, Agpat2, shi, CG11596,
asRNA:CR44962, Mitofilin, IPIP, Slh, mRpS29, CG33062, mRpL16, tRNA:Arg-ACG-1-3, Bx, CG5828, RpS29, Reg-2, Usp2, aPKC, cad, CG30015, dpr2, lncRNA:CR44463, gw, Der-1, mir-4974, CG13887, E2f1, PIG-K, lncRNA:CR45632,
CG31998, Zip99C, EMC1, Mnt, Ptp99A, Cul5, Pdcd4, Syx16, RpL13A, Sirt2, RpL34b, cno, CG17490, grn, Rho1, Spp, CREG, asRNA:CR44367, CG12849, lmgA, lncRNA:CR44814, ND-MNLL, lncRNA:CR45187, mRpL39, MED17,
c12.1, tRNA:His-GTG-1-1, CG7137, tRNA:Leu-CAA-2-3, tRNA:Leu-TAA-1-1, Ctl2, hth, Nipped-B, GlnRS, Task6, ssp3, Rad23, CG32280, tRNA:Gln-CTG-2-3, nonA-l, smash, Oatp30B, CG45263, lbe, tutl, CG1074, pdgy, hfp, Mi-2, CG9215,
CG42613, Fancm, CG7600, Taf8, lolal, CG15536, CG10055, wol, rush, CG13454, TM9SF2, Ctu2, Pex12, FBgn0259979, SERCA, mir-994, CG7058, Sf3b2, Fkbp39, Psf2, Su(H), CG17816, CG42568, Sec31, tRNA:Ala-AGC-2-2,
GCS1, wgn, magu, Syt14, Gen, CG3702, CG3632, tRNA:Gly-TCC-1-3, CG15814, CG34015, Fer3, rho-6, lncRNA:CR45183, tRNA:Glu-TTC-1-4, tinc, agt, Vti1a, CG1105, Mat1, PIG-N, lncRNA:CR44773, CG11413, CG13609, tRNA:Ser-AGA-2-3, YL-1,
tRNA:Glu-TTC-1-6, CG18508, GAPcenA, Polr1D, CG5886, Tsen54, CG4554, Reck, CycY, Caf1-180, velo, Nup98-96, snRNA:U6:96Ac, eff, CG6094, Prosap, CG3918, Nca, RpL27, prage, CG14650, SppL, CG2993, beta-Spec, enok,
tRNA:Asp-GTC-2-1, CG31493, SmF, CG5199, Pi3K68D, lqf, CG11586, Sec3, if, TTLL4A, imd, Ptip, tRNA:Leu-CAG-1-2, TfIIB, Rpt1, Rbbp5, Argk2, Xpc, Ogdh, rictor, tRNA:Pro-AGG-1-2, tRNA:His-GTG-1-5, CG31522, CG30161, Atg13,
CG7990, CG8281, PIG-Q, CG16736, tRNA:Lys-CTT-1-12, bou, CG8089, COX5B, CG32119, CG2147, CG5180, AlaRS-m, sel, CG9062, hppy, Hml, bcn92, PRL-1, CG15120, mRpL42, Sin3A, exd, eEF2, tun, Corin,
lncRNA:CR45297, CG31650, MCU, Sf3b3, CG4968, Golgin104, CG44194, spi, CG32017, HUWE1, Ih, UbcE2H, CG14671, heph, lncRNA:CR45363, ppan, sxc, Mst84Db, rad50, ct, Prat, asRNA:CR44031, olf413, Vps35, tRNA:Trp-CCA-2-2,
Sema2a, Pax, CG5877, Jasper, bbx, D1, I-2, FER, Hmgs, TH1, Phae1, Vsx1, CG10646, CG15117, snoRNA:Dek-a, CG9515, inaE, CG30089, CG5087, Ubc7, snf, iPLA2-VIA, CG5757, CycB3, lncRNA:CR44299,
Unc50, lncRNA:CR45277, Vha16-1, CG3085, CG33958, Tig, NaCP60E, mask, zpg, Rilpl, pAbp, Oseg2, CG11180, nod, CG13501, Ced-12, CG8003, Trxr1, CG17271, CG2747, tRNA:Ala-AGC-2-3, tRNA:Asp-GTC-1-1, AhcyL1, CG32452, tRNA:Lys-TTT-2-4,
Vps20, CG46312, vih, CG13014, CG15916, RtcB, CG3335, gukh, Nup205, CG14322, CG10984, Src42A, car, CG17493, Tak1, ND-B14.5A, pkaap, fz2, CG12535, CG43844, Tbca, snoRNA:Psi28S-2626, CG7011, CG14223, spen,
ac, CG2519, tRNA:Ile-AAT-1-7, Ubi-p63E, PDCD-5, promL, fra, Atg18a, CG33169, Tmf, ArfGAP1, tRNA:Val-CAC-2-6, Atg9, NUCB1, tRNA:Ala-CGC-1-2, CG9588, Pex19, CG34005, sowah, lncRNA:CR46268, Golgin245, tRNA:Glu-CTC-3-9, Prosbeta2R2, wun, CG13893,
CG13096, Amt, flfl, pre-mod(mdg4)-I, mlt, ASPP, CG30096, FBgn0033465, Nopp140, CG7920, Cdk4, dome, CG8924, Naus, Fs(2)Ket, eEF1delta, dikar, HnRNP-K, sog, bib, RpL40, CG9853, CR43670, CG31516, Cnot4,
Ugt316A1, CG15717, Psf3, Ube4B, Saf-B, CG10939, Snp, CG13373, S6KL, Atg17, nAChRbeta3, CG7824, CG14411, myd, Tailor, CG1789, CtsL4, Cirl, Usp47, CG31109, Alp1, ND-39, eEF1gamma, PhKgamma, mRpS6,
Veneno, RpS27, Sbat, RecQ5, CG7509, Pdp, side-II, Syx5, tRNA:Tyr-GTA-1-6, nuf, grau, Prp38, pix, snoRNA:Psi18S-301, Glys, armi, RpL8, CanB, Mic26-27, DppIII, FBgn0033356, SCCRO, Nup133, CG14414, daw,
CG42714, Prosbeta7, Atg2, CG3337, Gfat2, emb, snoRNA:U3:54Ab, Prx2, CG14200, arx, COX4, HBS1, betaGlu, CG6891, Tmhs, Rm62, qkr58E-3, CG1532, Wnk, AP-1-2beta, Ir60b, l(3)psg2, CG11737, CG13760, Smn,
RpL37A, Muted, ORMDL, tRNA:Asp-GTC-3-1, larp, Klp67A, LanB1, Fem-1, tRNA:Ser-CGA-1-4, CG5004, PIG-Wa, CG8206, snoRNA:Me28S-G3081a, CR41423, fs(2)ltoPP43, AnxB9, Syx1A, SAK, CG32573, CG2685, SamDC, Nak, CG10804, CG13339, Hcs,
CG11885, Tpr2, SMSr, vg, CG31038, snoRNA:Psi28S-3308, Git, asRNA:CR45009, Polr1E, Meics, Polr2A, CG43229, tRNA:Pro-CGG-1-1, CG34183, NetA, Smr, lic, c11.1, ebo, Actn3, RpS30, shtd, e(y)3, CG30380, Hat1,
Mur2B, FBgn0263755, CG6761, Bet5, Arfrp1, Dad1, Nubpl, RfC38, kek5, CG2765, Rif1, snRNA:U6:96Ab, tRNA:Glu-CTC-2-3, CG10053, CG31249, RhoGAP93B, CG33635, CG5013, CG12744, CG5390, Nab2, tRNA:Asn-GTT-1-3, dlt, fs(1)h, CG34133,
Imp, RpL32, CalpB, slpr, ACC, CG1677, sstn, CG13326, tRNA:Ala-AGC-2-5, tRNA:Glu-CTC-2-1, asRNA:CR45623, tRNA:Gly-GCC-1-7, Nse1, tRNA:Lys-CTT-1-8, cue, mahe, CG13921, Gasp, lncRNA:CR44517, chb, IntS6, asRNA:CR43933, park, SNF4Agamma, Ccdc114,
Stlk, CG43293, DCTN3-p24, CG8079, CG6966, CG32590, Gug, Fib, CG30105, CG15528, cta, tRNA:Ala-CGC-1-1, Sbf, Inx3, tal-3A, TORIP, CG32301, CG17219, CG17660, CG9663, CG15747, p24-1, Acn, RpLP2, CG42518,
Pcmt, CG9150, disco-r, Aptx, Ino80, CG3556, flw, Orai, CG12863, FBgn0261014, tRNA:Ser-GCT-1-1, Chsy, CG15025, lola, GEFmeso, CG4806, DCTN5-p25, CG44044, CheB93b, Su(Tpl), Ir48c, LSm1, tRNA:Ser-CGA-1-2, Or71a, Unc-76,
Ubr1, betaTub56D, ND-MLRQ, ed, tRNA:Glu-CTC-5-1Psi, tRNA:Tyr-GTA-1-1, lncRNA:CR44458, CG5510, Lim1, bam, CG9166, snRNP-U1-70K, CG4049, lncRNA:CR42657, da, CG7943, Mks1, CG6923, GstE14, sau, CG17078, CG7884, Rgl, Ypel, CG8298,
Dbp45A, Cyp1, CG11279, AdipoR, CG2246, RpS10a, lncRNA:CR44831, CG6583, CG7518, zld, crp, snoRNA:Or-CD11c, strat, Mocs2A, PNPase, tRNA:Ser-AGA-2-5, Prosalpha3, sd, cv-2, E2f2, raskol, Enoph, tw, CG14971, CG4927,
how, CG9592, PolQ, Dd, CG31928, B52, snRNA:U1:21D, puf, CG8312, Pym, Gapvd1, His4r, Uhg1, step, RagC-D, lncRNA:CR44078, tRNA:Ser-TGA-2-1, tRNA:Pro-TGG-1-4, CG3149, bwa, Nop60B, Hs6st, Atx2, gammaCOP, CG1529,
RpL14, ppk29, CG14434, Srp9, CG7166, Fkbp12, CG14795, CG17364, Rpp20, Aldh-III, betaCOP, shg, CG3634, Ufd1, Sgt1, tRNA:Val-AAC-2-2, nkd, CG45086, tRNA:Lys-TTT-2-3, CG9171, snoRNA:Me18S-C1096, CG31211, crm, tRNA:Gly-GCC-2-1, tRNA:Glu-CTC-3-2,
Dyrk3, tRNA:Glu-CTC-2-2, CG12299, Smurf, RpS21, CG14668, CG30427, Keap1, Snapin, dgo, Vav, E(Pc), lmgB, CG12576, CG5273, CG17486, Bap170, Arl2, prg, lute, CG3626, Mms19, muskelin, rib, CG2059,
CG13032, Mrtf, brun, Rhp, vimar, Rab4, Aps, tRNA:Gly-GCC-1-5, Pex11c, CG9674, CG4768, CG7484, Ts, Pi4KIIIalpha, Cubn2, CG42832, ATPsynCF6, Ehbp1, CG17712, CG32221, tsu, ReepA, shot, Thor, Krn,
Mad, Hacl, Chpf, Adf1, Rack1, cyst, eIF6, CG12617, pzg, Mgat2, Pp4-19C, Lint-1, CG3358, Ubc6, Arl1, CG43342, atl, FBgn0082953, Drp1, Mybbp1A, Br140, FLASH, ND-PDSW, CG5664, fliI,
Sec61alpha, CG33941, CG34313, jing, CG8043, Rrp47, Gar1, dgrn, Top2, CG2887, Drat, Sfxn2, Ppcdc, sca, baz, RpL19, Ssu72, Pgi, Rh5, BORCS7, lncRNA:CR44784, CG5823, east, CG17528, Vps8,
vig, Upf2, Mtch, CG6951, CG34039, Su(fu), CG12773, Cdk2, Ptp10D, cos, CG2100, Doc1, CG9135, CG9915, FBgn0022772, CG13928, CG5793, Taf2, tRNA:Pro-AGG-1-4, yki, lncRNA:CR43496, bdg, ogre, S6kII, Rox8,
skl, Tango6, eRF1, mRpL34, CG6479, CG1492, rtv, rg, Ets97D, Adsl, tej, snoRNA:Me28S-G2173, CG10602, Vps28, snoRNA:Psi18S-1295, Rsf1, Piezo, Ubc2, CG17681, pre-mod(mdg4)-T, hfw, Tom40, vls, Taf12, snoRNA:Me18S-C419,
Moe, CG6051, lark, CG4972, Fit1, Dmtn, CG4615, PICK1, tRNA:Leu-AAG-1-3, beta-PheRS, CG9727, pit, CG2116, Nap1, scaRNA:MeU5-G38, Epp, CG4679, GstO1, Cbl, THADA, YME1L, CG31460, CG4281, Rhau, FBgn0259700,
CG5504, tRNA:Pro-TGG-1-2, ck, CG34199, CG14427, E(spl)m7-HLH, Baldspot, Zpr1, frc, Sec16, Sec24CD, CG18130, Prtl99C, Hip1, rt, loco, tRNA:Asp-GTC-1-3, NELF-B, Cont, CG13625, CG13293, CG43088, Pnn, lncRNA:CR45267, Med,
nmdyn-D6, CG42699, CkIIalpha-i1, esc, Rint1, Dp, cyp33, lncRNA:CR43256, lncRNA:CR45474, RpS16, Sgf29, mir-982, fwd, arr, CG34315, Pde11, Mnn1, lin, pns, l(2)k09848, Polr2J, Hydr2, snoRNA:CG31191-a, CG14915, CG17385,
CG12155, CG13531, CG32812, Gclc, tHMG1, CG5715, CG18528, tRNA:Phe-GAA-1-4, amrt, RpL21, osy, CG5098, MagR, PheRS-m, CG10286, CG3655, La, Syx7, CG30349, PpV, H15, SC35, bug, REG, asRNA:CR45925,
pre-mod(mdg4)-B, FBgn0259234, CG31798, Pkc98E, osp, Shrm, neb, swm, CG40228, Mical, raptor, CG14408, grp, rngo, Lap1, CG5235, ball, mud, Nxf3, lncRNA:CR46229, CG43078, FBgn0264751, brat, CG14312, CG7215,
Klp64D, hang, Rab6, CG34299, tok, gt, hdm, COX6B, Bicra, CG8036, BOD1, beag, asRNA:CR44381, CG32061, SA1, CG3618, eEF5, CG12402, Mbs, CG4199, tRNA:iMet-CAT-2-1, CG31141, Taf3, GlcAT-S, Ocrl,
Dip-C, qkr54B, Nup107, SmD3, ana3, CG9988, rut, viaf, asRNA:CR46070, COX7AL2, rhea, Ing3, CG3862, Tpst, dgt1, tRNA:Pro-CGG-2-2, toy, bowl, CG43163, lncRNA:CR44997, tRNA:Asp-GTC-1-11, Kdm2, Rpt3, Taf7, CG14292,
Pgm2a, Socs36E, RhoGEF3, Gmd, CG32756, CG10581, mRpL53, CG4537, tRNA:Pro-CGG-2-1, Mtpalpha, CG15561, Ufd4, CG2901, rl, CG44088, Alg11, CG8668, Patr-1, CG33203, ast, CG7394, Hsp83, spd-2, Ctr9, Dlic

Factor: not (non-stop)
